Organism: Caenorhabditis elegans
Source: TransmiR v3, ChIP-seq

Level 1: binding at a predicted promoter (120):
cel-lin-4, cel-mir-1, cel-mir-1018, cel-mir-1021, cel-mir-124, cel-mir-1819, cel-mir-1824, cel-mir-1828, cel-mir-1829a, cel-mir-1829b, cel-mir-1829c, cel-mir-1830, cel-mir-1832a, cel-mir-1832b, cel-mir-1833, cel-mir-2, cel-mir-2208a, cel-mir-2211, cel-mir-2212, cel-mir-2216, cel-mir-2218a, cel-mir-2218b, cel-mir-2220, cel-mir-2221, cel-mir-230,
cel-mir-231, cel-mir-235, cel-mir-239a, cel-mir-239b, cel-mir-243, cel-mir-245, cel-mir-246, cel-mir-249, cel-mir-254, cel-mir-259, cel-mir-261, cel-mir-269, cel-mir-270, cel-mir-271, cel-mir-2953, cel-mir-34, cel-mir-35, cel-mir-354, cel-mir-356a, cel-mir-356b, cel-mir-36, cel-mir-37, cel-mir-38, cel-mir-39, cel-mir-40,
cel-mir-41, cel-mir-42, cel-mir-43, cel-mir-44, cel-mir-48, cel-mir-4806, cel-mir-4807, cel-mir-4808, cel-mir-4809, cel-mir-4810a, cel-mir-4810b, cel-mir-4812, cel-mir-4813, cel-mir-4816, cel-mir-4920, cel-mir-4921, cel-mir-4922-2, cel-mir-4923a, cel-mir-4923b, cel-mir-4924, cel-mir-4925, cel-mir-4926, cel-mir-4927, cel-mir-4929, cel-mir-4930,
cel-mir-4932, cel-mir-4933, cel-mir-4936, cel-mir-4938, cel-mir-50, cel-mir-52, cel-mir-53, cel-mir-5545, cel-mir-5546, cel-mir-5549, cel-mir-5550, cel-mir-5552, cel-mir-5592-2, cel-mir-5593-2, cel-mir-5595, cel-mir-58a, cel-mir-58b, cel-mir-58c, cel-mir-60, cel-mir-71, cel-mir-72, cel-mir-75, cel-mir-77, cel-mir-78, cel-mir-788,
cel-mir-790, cel-mir-796, cel-mir-799, cel-mir-80, cel-mir-8186-1, cel-mir-8190, cel-mir-8192, cel-mir-8197, cel-mir-82, cel-mir-8201, cel-mir-8205, cel-mir-8206, cel-mir-8207, cel-mir-8208, cel-mir-8209, cel-mir-8211, cel-mir-8212, cel-mir-84, cel-mir-86, cel-mir-87

Level 2: binding at a promoter supported by high-throughput data (27):
cel-let-7, cel-mir-2207, cel-mir-2213, cel-mir-2215, cel-mir-228, cel-mir-229, cel-mir-232, cel-mir-241, cel-mir-250, cel-mir-272, cel-mir-392, cel-mir-47, cel-mir-4934, cel-mir-51, cel-mir-54, cel-mir-55, cel-mir-5551, cel-mir-56, cel-mir-59, cel-mir-61, cel-mir-64, cel-mir-65, cel-mir-66, cel-mir-73, cel-mir-74,
cel-mir-800, cel-mir-8186-2

Transcription factor: efl-1 (E2F/DP family winged-helix DNA-binding domain-containing protein)
